Organism: Homo sapiens
Source: miEAA, miRTarBase mature

microRNAs (9):
- hsa-let-7b-5p
- hsa-miR-124-3p
- hsa-miR-183-5p
- hsa-miR-186-5p
- hsa-miR-222-3p
- hsa-miR-296-3p
- hsa-miR-425-5p
- hsa-miR-7-5p
- hsa-miR-98-5p

microRNA set: PPRC1
